Transcription factor: ZBTB16 (zinc finger and BTB domain containing 16)
Species: Homo sapiens
Database: ChEA3 tissue library, lymphatic
Content: genes co-expressed with the factor in samples of this tissue

Co-expressed genes (300):
SH2D1B, TRGV9, FAM120B, KIT, STN1, LTA4H, BCAS1, TBC1D31, RCBTB2, IFITM1, PTGDR, CALHM2, IPCEF1, RP3-497J21.1, TNFSF14, TMEM229B, AK3P5, PRAM1, SF3A3P2, IFNL1, RP11-217O12.1, EFCAB8, RARG, RP11-705C15.2, RAPGEF6,
IFITM2, SCYL3, OR7M1P, PREX1, GPR68, MPZL3, TTLL10, PIGM, TIAM1, TADA1, PDE6G, SLC4A10, ARHGAP15, INPP4B, YWHAEP7, BCAS2P2, TRGC1, ZFP36L1, EMBP1, RP11-295B17.6, HELZ, EMP3, TMIGD2, KLRF2, PPP1R9A,
TAPBP, TXK, CEP83, TSPYL4, PLEKHN1, RUNX2, EFHC2, S100A4, RTKN2, SLC25A40, LST1, KLRB1, RAB37, SPDYE21, KB-1396H2.2, SLC61A1, SLA, IL4I1, PRH1, SPN, ELAPOR1, CATSPER1, LEKR1, COL4A4, FXYD5,
RORC, TEX30, ABHD13, IL1R1, KRT83, SNAP91, RPA1, KLHL28, BIN2, TRDC, DAZAP2, SPINK2, SELPLG, GOT2P3, NHERF1, KRT86, TSPAN32, TNFSF11, ATP5F1EP2, IL2RG, TES, CBLL1, SNAP29, SMAP1, SCML4,
CARD9, SLC25A35, PCIF1, CD164, IL23R, LIF, B3GALT5, RIOX2, CDC42, AC006033.22, CBLB, CAPN12, TTC31, GIT2, PTPN7, POGLUT2, SLFN12L, ARHGAP9, RP11-420H19.3, CD47, EEF1A1P14, SIGLEC7, AP000350.10, DCUN1D1, TMEM216,
CRACR2A, PTPN4, TRIM21, IL27RA, UBE3B, PIK3CD, JAML, MTND5P2, KCTD7, BIVM, AC107983.4, RNF207, CD96, GLIPR2, RP11-718M20.5, ENPP1, ARL14EP, NMUR1, IST1, GALC, GREM1, SRGAP3, STK26, DHX35, AP1G2,
GIMAP6, RP11-204C16.4, YWHAZ, B9D2, RP5-1009N12.1, DCAF11, COLQ, AC107982.4, PLD6, CD300C, ZC3H11B, LIN52, PSMD10, LDAH, CD200R1, C16orf54, KIAA0825, RPL7P49, PPCDC, UPK3BP1, AHI1, SGSH, BMAL1, UEVLD, PLEKHF1,
BTBD9, RAET1K, ZNF764, MARCHF6, CYB561D2, SUMO1P3, ARHGEF6, TEC, MYO1F, PIGV, RABIF, MSX2P1, XCL1, FAM169A, EXOC2, MTCYBP3, ASTE1, ACTG1P23, RP11-694O4.1, NCALD, RP11-526D8.11, RPL31P33, MTMR8, ARMC2, RBPJ,
B3GNT7, STAC, HMGN1P14, RP11-452D12.1, KRT81, PMS2P5, ATF7IP2, BACC1, LRTM1, UBE2L6, TOX4, KLF12, RHOXF2B, ATG13, CTC-512J14.7, WDFY2, LYPD4, ADARB2, FARS2, RP1-131F15.2, TRGV7, ZNF81, UBB, CD40LG, ACTBP1,
NCR2, ELOVL1, FLT3LG, STK38, CD300LF, SLC35G6, VWA5A, NEK10, LATS1, EEF1A1P3, CLIC3, RP11-24B13.2, ESYT1, RGS16, RP11-1109M24.13, PRRG3, C11orf65, UBE2N, EXOSC3P1, XCL2, MLLT3, ZNF16, MTND2P8, CDK2AP2, NCR1,
KAT7, TNFRSF4, MTND4P14, HIF3A, MATN2, CMTM6, RP11-266L9.4, ZNF302, SLC60A2P1, ZNF488, CCR6, AC013264.1, TSNAX, FAM217B, STAT1, KIFAP3, FGD3, PRR5, LMAN2L, AC000367.1, RP11-154D6.2, BIN2P1, PTPN22, KCNJ2, MYOG,
VRK3, SKAP1, RP11-167N4.4, IL18RAP, ZNG1E, FYTTD1, WBP1LP1, UBIAD1, CAPG, RP11-196I18.3, SEPSECS, SLC10A7, KRT18P31, GNGT1, HOPX, RIMOC1, AC092881.1, USP8, SPATA4, AC006509.7, EPHA4, TNFSF13B, TBR1, ACTG1P11, ACTG1P2
